ZNF157 (zinc finger protein 157)
Homo sapiens, ChEA3, GTEx co-expression library

Content: the 300 genes whose expression follows the factor's most closely across GTEx samples

Co-expressed genes (300):
PCLO, VSX1, SYT4, ADAM22, XKR7, UNC80, MYT1, CELSR3, KCND2, FSTL5, LRRC74BNL, STXBP5L, TIAM1, CLVS2, TMC2, ENO2, ETV1, RELN, GRIK2, CROCCP3, GPR137C, MADD, PKD1, PCDHA8, CARMIL3,
PAX6, KCNC1, AKAIN1, SCN2A, CAMK4, CCDC175, PRRT2, ZIC3, CALN1, UNC79, ATP8A2, SYT2, PPIP5K1, ALS2, GABRA6, GRM1, ZNF382, MEGF11, TRIM67, HECTD4, CDH18, ZIC4, CHN2, STXBP1, PCDHA5,
C2CD5, AMER3, PCDHA2, PCDHGC4, DIRAS2, KIAA0087, MMP24, SRRM3, CA10, SPTBN4, MAPK8IP3, DISP2, CLASP2, KCNK9, SRRM4, GPR158, ZNF521, NEUROD1, SH3GL2, RTL5, ZIC5, PPM1H, SALL2, ZIC1, EN2,
SLC8A2, OIP5-AS1, CAMKK2, TMEM145, CNPY1, NRXN3, NREP, TRIM9, NPTX1, PCDHA6, MAP3K12, SRGAP3, ZIC2, ANK3, PPFIA4, BARHL2, KCNA1, MTCL2, PCNX2, PAK5, RGS11, SLC35F4, CBLN1, SYNE1, PSD3,
MATCAP1, CCDC177, CACNG2, SHF, WSCD2, MTCL1, CACNA1A, PCDHA11, ZBTB18, CERS5, NMNAT2, KLHL3, AP3B2, ELAVL3, GPR148, GABRD, RIMS1, CRTAM, TRIM46, CBLN3, NRXN2, TMEM266, DGCR5, ZFYVE28, KCTD2,
CACNA1B, STRC, TMEM63C, GRM4, RIT2, MCF2L, GRIPAP1, LINC02010, RBM4B, MIR124-1HG, ABCC8, ICA1L, ZP2, ZNF702P, TMEM178A, ZNF793, GRIA4, SYT9, TRPM3, ZNF540, ZNF248, ACAP3, RNF112, RUFY2, KCNAB3,
GRIN2C, KIAA0513, OR1F1, UNCX, PDZD7, TFAP2E, GPRASP1, SNAP25, ZNF781, LINC01772, CDH22, LINC01567, C14orf132, DNM3, CACNB4, FAT2, MORN1, SPTAN1, KCNJ3, GACAT2, RPAP2, SMIM18, MAGEE2, ADAM11, ATP6V1G2,
UBAP1L, PRR36, NEUROD2, PURG, GAS7, FBXO44, SLC12A5, TMEM151B, GLCE, PKIB, PTPRR, CHD7, RASGEF1C, VPS53, CADM3, PVALEF, PWAR6, LHFPL4, SNAP91, PHEX-AS1, SYT14, KLC2, L3MBTL1, GALNT9, YPEL4,
OTX2, LINC02693, KSR2, ARFGEF3, FGF17, TUBB4A, GALNT13, ZNF549, BRICD5, MAST1, SCRN1, ZNF30, FAM131C, TMEM132E, BARHL1, IGDCC3, FAM131B, C20orf204, RBFOX3, TNFRSF25, SLC6A7, KRTAP5-AS1, OPCML, ADD2, CRTC1,
TLX3, MAB21L1, CKMT1B, NISCH, KCTD6, NDRG3, ZBTB41, MICAL2, PRR35, WDR17, TMEM120B, KNDC1, NBEA, CNTN6, APBB1, LUC7L3, RASGRF1, ARVCF, KCTD8, NPFFR1, IQSEC3, ZNF493, CPLX2, GPR83, CELF3,
RIPPLY2, CDH7, CLSTN3, ADGRL1, KCNK1, CCNP, BSN, IGLON5, VWC2, FGF9, SYNGR1, ABCG4, SLC24A5, LINC02054, FGF3, UNC13A, TRIM3, GABRB2, HTR5A, L1CAM, SHISA8, LZTS3, DENND6B, MDGA1, CNKSR2,
KLC1, SSPOP, SEZ6L2, TRMT9B, PCDHA1, ABLIM1, STARD4-AS1, CLK4, RAB3IP, CLSTN1, STRCP1, BEND6, ACTL6B, SPOCK2, RHBDL1, CAMK2B, RAB26, PRKCZ-AS1, ADGRB3, PLEKHD1, AJM1, ARK2C, CAPRIN2, EML5, MTMR7
